proton motive force-driven mitochondrial ATP synthesis
Schizosaccharomyces pombe, Gene Ontology annotations

The chemical reactions and pathways resulting in the formation of ATP driven by transport of protons across a mitochondrial membrane to generate an electrochemical gradient (proton-motive force).

Identifier: GO:0042776
Parent terms: is a proton motive force-driven ATP synthesis; part of oxidative phosphorylation
Aspect: biological process
Evidence codes: IBA biological aspect of ancestor; IGI genetic interaction; ISO sequence orthology; ISS sequence or structural similarity; TAS traceable author statement

Genes annotated directly (4):
- atp2 (F1F0 ATP synthase subunit beta): involved in, IGI with SGD:S000003882 PMID:6228552; IBA
- atp5 (F0-ATPase delta subunit atp5): involved in, ISO; IBA
- atp15 (F0-ATPase epsilon subunit Atp15): involved in, ISO; IBA
- atp1 (F1F0 ATP synthase subunit alpha): involved in, TAS PMID:1824697

Genes annotated directly: involved in, ISS (7):
- atp14 (F1-ATPase subunit H)
- atp16 (F1-ATPase delta subunit atp16)
- atp17 (F0-ATPase subunit F)
- atp20 (F0-ATPase subunit G)
- atp3 (F1-ATPase gamma subunit atp3)
- atp4 (F0-ATPase subunit atp4)
- atp7 (F0-ATPase subunit D)

Genes annotated directly: involved in, ISO (7):
atp18 atp19 atp6 atp8 atp9 inh1 tim11
